# PMC3137930__F8

Organism: Homo sapiens
Source: Harmonizome dataset PFOCR Pathway Figure Associations 2024
Set type: pathway
Association: protein-pathway associations extracted from figures in published literature
Measurement: association by literature curation

Analysis of p53 target genes in melanocytes treated with Nutlin-3 for 18 h (Pathway Figure Optical Character Recognition, )

Genes (25):
- PCNA (proliferating cell nuclear antigen)
- TIGAR (TP53 induced glycolysis regulatory phosphatase)
- NFKB2 (nuclear factor kappa B subunit 2)
- GML (glycosylphosphatidylinositol anchored molecule like)
- SSRP1 (structure specific recognition protein 1)
- TK1 (thymidine kinase 1)
- CBX1 (chromobox 1)
- BAX (BCL2 associated X, apoptosis regulator)
- FOXM1 (forkhead box M1)
- CDCA3 (cell division cycle associated 3)
- MDM2 (MDM2 proto-oncogene)
- SCO2 (synthesis of cytochrome C oxidase 2)
- PIM1 (Pim-1 proto-oncogene, serine/threonine kinase)
- DTL (denticleless E3 ubiquitin protein ligase adapter)
- NOC2L (NOC2 like nucleolar associated transcriptional repressor)
- KLF7 (KLF transcription factor 7)
- CDK2 (cyclin dependent kinase 2)
- MCM10 (minichromosome maintenance 10 replication initiation factor)
- KLF10 (KLF transcription factor 10)
- PERP (p53 apoptosis effector related to PMP22)
- TAF6 (TATA-box binding protein associated factor 6)
- ID3 (inhibitor of DNA binding 3)
- PTEN (phosphatase and tensin homolog)
- NOTCH1 (notch receptor 1)
- CUL4A (cullin 4A)

Study: PMC3137930
Link: https://pfocr.wikipathways.org/figures/PMC3137930__F8.html
